Organism: Homo sapiens
Source: HGNC gene groups

Members (10):
ZSWIM8 ZSWIM1 ZSWIM2 ZSWIM3 ZSWIM4 ZSWIM5 ZSWIM9 ZSWIM6 ZSWIM7 MAP3K1

Gene group: Zinc fingers SWIM-type (ZSWIM)
This entry represents the SWIM (SWI2/SNF2 and MuDR) zinc-binding domain, which is found in a variety of prokaryotic and eukaryotic proteins, such as mitogen-activated protein kinase kinase kinase 1 (or MEKK1). It is also found in the related protein MEX (MEKK1-related protein X), a testis-expressed protein that acts as an E3 ubiquitin ligase through the action of E2 ubiquitin-conjugating enzymes in the proteasome degradation pathway; the SWIM domain is critical for MEX ubiquitination. SWIM domains are also found in the homologous recombination protein Sws1, as well as in several hypothetical proteins. References: PMID:12151216, PMID:37161653.
Identifier: HGNC group 90
Parent terms: subgroup of Zinc fingers
